Organism: Homo sapiens
Source: Harmonizome dataset HuGE Navigator Gene-Phenotype Associations
Set type: phenotype
Association: gene-phenotype associations by automated GWAS curation
Measurement: genetic association by text-mining

Genes (9):
MTHFR, F2, PROC, PROS1, HLA-B, F5, HLA-A, PROCR, HLA-C

Set: Thrombophlebitis
A phlebitis that results from a blood clot in the vessel. (Human Disease Ontology, DOID_3875)
